Organism: Saccharomyces cerevisiae S288C
Source: Alliance of Genome Resources disease annotations
Evidence codes: IEA electronic annotation

Associated genes (22):
- SOR1 (L-iditol 2-dehydrogenase SOR1): implicated via orthology, IEA based on Sord (Rno)
- ALD5 (aldehyde dehydrogenase (NAD(P)(+)) ALD5): implicated via orthology, IEA based on ALDH2 (Hsa)
- SSA3 (Hsp70 family ATPase SSA3): implicated via orthology, IEA based on HSPA1B (Hsa)
- SSA4 (Hsp70 family chaperone SSA4): implicated via orthology, IEA based on HSPA1B (Hsa)
- ERG2 (C-8 sterol isomerase ERG2): marker via orthology, IEA based on Sigmar1 (Rno)
- HOG1 (mitogen-activated protein kinase HOG1): implicated via orthology, IEA based on Mapk14 (Rno)
- ALD6 (aldehyde dehydrogenase (NADP(+)) ALD6): implicated via orthology, IEA based on ALDH2 (Hsa)
- SSA1 (Hsp70 family ATPase SSA1): implicated via orthology, IEA based on HSPA1B (Hsa)
- YVC1 (Yvc1p): marker via orthology, IEA based on Trpv1 (Rno)
- ALD4 (aldehyde dehydrogenase (NADP(+)) ALD4): implicated via orthology, IEA based on ALDH2 (Hsa)
- ECM38 (gamma-glutamyltransferase): marker via orthology, IEA based on GGT1 (Hsa)
- ARA1 (D-arabinose 1-dehydrogenase (NAD(P)(+)) ARA1): implicated via orthology, IEA based on Akr1b1 (Rno)
- XYL2 (D-xylulose reductase XYL2): implicated via orthology, IEA based on Sord (Rno)
- ALD3 (aldehyde dehydrogenase (NAD(+)) ALD3): implicated via orthology, IEA based on ALDH2 (Hsa)
- YJR096W (aldo-keto reductase superfamily protein): implicated via orthology, IEA based on AKR1B1 (Hsa)
- TYE7 (Tye7p): marker via orthology, IEA based on Srebf1 (Rno)
- ALD2 (aldehyde dehydrogenase (NAD(+)) ALD2): implicated via orthology, IEA based on ALDH2 (Hsa)
- GCY1 (glycerol 2-dehydrogenase (NADP(+)) GCY1): implicated via orthology, IEA based on Akr1b1 (Rno); IEA based on AKR1B1 (Hsa)
- YPR1 (trifunctional aldehyde reductase/carbonyl reductase (NADPH)/glucose 1-dehydrogenase (NADP(+)) YPR1): implicated via orthology, IEA based on Akr1b1 (Rno); IEA based on AKR1B1 (Hsa)
- SOR2 (L-iditol 2-dehydrogenase SOR2): implicated via orthology, IEA based on Sord (Rno)
- VPS30 (beclin 1): marker via orthology, IEA based on Becn1 (Rno)
- SSA2 (Hsp70 family chaperone SSA2): implicated via orthology, IEA based on HSPA1B (Hsa)

Disease: diabetic neuropathy
Peripheral, autonomic, and cranial nerve disorders that are associated with DIABETES MELLITUS. These conditions usually result from diabetic microvascular injury involving small blood vessels that supply nerves (VASA NERVORUM). Relatively common conditions which may be associated with diabetic neuropathy include third nerve palsy (see OCULOMOTOR NERVE DISEASES); MONONEUROPATHY; mononeuropathy multiplex; diabetic amyotrophy; a painful POLYNEUROPATHY; autonomic neuropathy; and thoracoabdominal neuropathy. (From Adams et al., Principles of Neurology, 6th ed, p1325)
Identifier: DOID:9743
Synonyms: asymmetric diabetic proximal motor neuropathy; diabetic amyotrophies; Diabetic Amyotrophy; diabetic asymmetric polyneuropathies; Diabetic Asymmetric Polyneuropathy; diabetic mononeuropathies
Parent terms: is a peripheral nervous system disease; is a neuropathy; is a Diabetes Complications
